immature
Homo sapiens, Harmonizome dataset GeneRIF Biological Term Annotations

Set type: biological term
Association: gene-biological term associations from literature-supported statements describing functions of genes
Measurement: association by literature curation

Genes (266):
PSEN2, SOX2, GRIN1, HLA-A, FOXP3, PIK3CA, LY96, CACNA1D, CCR6, CD1A, CNPY4, NTF3, IL18, ARHGEF5, MUC1, KMT2A, LSP1, CASP8, SOD1, APOBEC3F, VDR, SLC22A3, ANXA7, TNF, CD28,
UMOD, IGF2, IL22, IDO1, LMO2, NOTCH4, CTCF, PTP4A2, CXCL17, CFTR, APH1B, BDKRB2, CD74, CNTF, STUB1, CCR7, DEFA1, CASP6, NFKBIA, GATA1, CXCR3, CDCP1, MICA, CD209, ATP2B4,
GNLY, BCL2L11, MTOR, PRNP, TNFSF13B, APOD, PTCRA, GFI1B, FURIN, NFKB1, IKBKB, IL2RG, CTNNB1, CXCL12, UGGT1, POU5F1, ULBP3, CD274, BCL2, APP, PDCD1, ANGPT1, CLECL1, NEUROD1, BTN2A1,
NES, ETV6, CD14, PHACTR3, GATA2, HBE1, VTCN1, HIF1A, CRTC2, HSD11B1, PDCD1LG2, MMP14, KIT, CLEC4A, CFLAR, CCL22, NPM1, APOBEC3G, DEFA3, JAK2, CDKN1A, GABARAPL2, MAPK1, JMJD6, SLIT2,
PARD6A, FAT2, EPAS1, MUC16, CASP3, RAX, CAMP, CYP19A1, AMH, CEBPB, NKX6-1, TIMP1, TLR3, TRA, DEFB1, SDC1, RAG1, BAG1, TGFBI, CGA, ENG, TLR2, WAS, NCSTN, RIMS2,
ATR, SST, CD1D, CD33, FCER1A, CDC42, TNFSF9, ATOH1, CD40, B2M, CD80, CRP, MAPK3, PDE3A, EWSR1, TMEM131L, NPY2R, LILRA4, BDKRB1, NTRK2, STAT5B, NCS1, LEP, ABCE1, TGFB1,
C1QBP, ROBO1, IFNG, VEGFD, BMPR1B, PABPC1L, RUNX1, RASGRP1, DEFB4A, HOXA9, FCER2, P2RY14, HDAC1, BMP2, MSI1, BCL2L1, RAB11B, KLRK1, SPP1, HLA-B, RPS19, TNFSF11, GAS1, LILRA2, ICAM1,
CALR, HSPBP1, MSR1, TCL1A, IL17A, AHR, ABL1, NOTCH2, GSTM1, IL23A, TRB, ULBP1, TFAP2C, SOX6, BST2, CXCR4, PDX1, FCGR2B, NKX2-2, FAF1, TGFBR2, MAPK14, AKT1, MME, TP53,
CRX, KCNH7, IL3RA, DYSF, STAT3, IL2, LHCGR, GPX1, TNFSF12, TNFRSF11A, FGFR3, SPN, INHA, IL32, ACHE, RAG2, CCL20, UCP3, CDKN2A, CD34, CLEC9A, KAT6A, BMP4, CNIH1, TKTL1,
IGF1, FCGR2A, HOXC4, TARBP2, IL10, CDKN1B, FLI1, CD63, HLX, NCAM1, TLR7, PTGER4, PPP1R1B, FGF23, NR3C1, ALDH2, NOTCH3, TLR4, CD86, TYROBP, MYB, MICB, CLEC4M, SYMPK, FN1,
PROM1, PSEN1, CD83, THPO, CD40LG, SCN9A, GATA6, PRKCQ, TAL1, DEFB103A, CST3, ELANE, GFRA1, NOTCH1, CCL19, SOCS3
